Organism: Mus musculus
Source: miEAA, miRWalk GO mature

microRNAs (32):
mmu-let-7b-5p mmu-miR-101a-3p mmu-miR-124-3p mmu-miR-125b-5p mmu-miR-133a-3p mmu-miR-133a-5p mmu-miR-140-5p mmu-miR-146a-5p mmu-miR-149-5p mmu-miR-150-5p mmu-miR-155-5p mmu-miR-15a-5p mmu-miR-17-5p mmu-miR-181a-5p mmu-miR-190a-5p mmu-miR-19b-3p mmu-miR-1a-3p mmu-miR-223-3p mmu-miR-24-3p mmu-miR-26a-5p mmu-miR-27b-3p mmu-miR-301b-3p mmu-miR-30e-5p mmu-miR-340-5p mmu-miR-34a-5p
mmu-miR-34b-5p mmu-miR-425-5p mmu-miR-541-5p mmu-miR-709 mmu-miR-758-3p mmu-miR-7b-5p mmu-miR-9-5p

microRNA set: GO0030334 regulation of cell migration
